Sceloporus undulatus: curated Gene Ontology annotations
Source: UniProt-GOA
Evidence codes: ISS sequence or structural similarity

L-lactate dehydrogenase (NAD+) activity (molecular function, GO:0004459)
- LDHB (L-lactate dehydrogenase B chain): enables, ISS
- LDHA (L-lactate dehydrogenase A chain): enables, ISS

phosphopyruvate hydratase activity (molecular function, GO:0004634)
- Q9W7L2 (Alpha-enolase): enables, ISS
